Organism: Homo sapiens
Source: DSigDB
Evidence: text mining of abstracts

Genes named with it (80):
- ABCA1 (ATP binding cassette subfamily A member 1): PMID 19922789, 20026116, 24134609, 21790536, 19880967, 23046570
- ACKR5 (atypical chemokine receptor 5): PMID 24852546, 24059180, 23527275, 23043630, 24829584, 23410011
- AFP (alpha fetoprotein): PMID 20367252, 23952741, 22076752, 20184502, 22767221
- AGT (angiotensinogen): PMID 22998019, 21790536, 21873937, 21384410, 24416305, 21699905
- ALB (albumin): PMID 24829584, 20047614, 23183782, 20808237, 20367252, 21740951
- APEX1 (apurinic/apyrimidinic endodeoxyribonuclease 1): PMID 21127841, 21127841, 23053977, 21911894, 21911894
- ASRGL1 (asparaginase and isoaspartyl peptidase 1): PMID 23569745, 21677336, 21596107, 20128046, 20219667, 23533498
- ATP8A2 (ATPase phospholipid transporting 8A2): PMID 20192847, 22424982, 23287070, 20510877, 21354355
- AURKB (aurora kinase B): PMID 20564215, 23046570, 22223197, 22223197, 24376856
- BCL2 (BCL2 apoptosis regulator): PMID 20106566, 21945831, 24287204, 23279844, 21726622, 23999088
- CASP3 (caspase 3): PMID 21880419, 23592412, 23704815, 24246655, 24287204, 23313137
- CBL (Cbl proto-oncogene): PMID 20585829, 20585829, 22538808, 20687787, 20687787, 23045971
- CCN2 (cellular communication network factor 2): PMID 21138629, 22538808, 20501968, 22763371, 22901560, 22933420
- CCR2 (C-C motif chemokine receptor 2): PMID 20837707, 22206755, 24917887, 21813474, 24416305
- CSF3 (colony stimulating factor 3): PMID 22446100, 22446100, 20881764, 20881764, 22846198, 20005281
- CXCR1 (C-X-C motif chemokine receptor 1): PMID 21766950, 23620303, 21813474, 24416305, 23460364
- CXCR3 (C-X-C motif chemokine receptor 3): PMID 22430509, 22430509, 22237831, 22237831, 20932719
- CXXC1 (CXXC finger protein 1): PMID 22922013, 22281153, 22019896, 23967743, 23388073
- CYCS (cytochrome c, somatic): PMID 24246655, 21047551, 23287070, 22901560, 21747724, 23840116
- CYGB (cytoglobin): PMID 23725349, 20472413, 22779593, 21869899, 20812277, 21224420
- CYP2C8 (cytochrome P450 family 2 subfamily C member 8): PMID 24318994, 20007753, 20472413, 21869899, 20930465, 21224420
- DES (desmin): PMID 22850680, 21703982, 21457436, 22110380, 20618941, 20052656
- DNTT (DNA nucleotidylexotransferase): PMID 22882498, 22556387, 21607623, 23663886, 24389507
- EGF (epidermal growth factor): PMID 24677197, 20618941, 24557053, 23236235, 23704821
- EPHB2 (EPH receptor B2): PMID 22792126, 24779927, 24134609, 24975872, 24553827, 24763086
- FN1 (fibronectin 1): PMID 22932188, 23192162, 21457436, 23045971, 22366645, 22574562
- GFAP (glial fibrillary acidic protein): PMID 21703982, 24639359, 20561925, 20618941, 24416305
- GGT2P (gamma-glutamyltransferase 2, pseudogene): PMID 20138953, 22293393, 22827550, 21986891, 21133617, 21694986
- GPT (glutamic--pyruvic transaminase): PMID 23528870, 20128046, 21598418, 22757719, 20035854, 21354355
- GPX1 (glutathione peroxidase 1): PMID 20488852, 22666093, 21464095, 20890648, 20684248, 20865324
- GSTK1 (glutathione S-transferase kappa 1): PMID 21190910, 20930465, 21061470, 21508074, 22772591, 23146800
- HBA1 (hemoglobin subunit alpha 1): PMID 21678408, 23845850, 20184502, 21849149, 24637190, 23466305
- HBB (hemoglobin subunit beta): PMID 20709091, 25050329, 22114325, 21837248, 22416728
- HEBP1 (heme binding protein 1): PMID 24246655, 23341968, 24009828, 24009828, 24975872, 20890099
- HFE (homeostatic iron regulator): PMID 22207106, 20660699, 23857550, 21618580, 22750464, 21388516
- HMOX1 (heme oxygenase 1): PMID 23358145, 23118797, 23118797, 21888405, 24009828, 24009828
- IFNG (interferon gamma): PMID 23127651, 20448144, 22672824, 24331635, 21309000, 23374533
- IL10 (interleukin 10): PMID 23282207, 22971208, 22971208, 24296725, 22399249, 22083989
- IL1B (interleukin 1 beta): PMID 20407867, 20004152, 25077538, 20533597, 20589743, 20128048
- IL6 (interleukin 6): PMID 20196117, 22249930, 21923234, 21923234, 22013498, 21116691
- ISYNA1 (inositol-3-phosphate synthase 1): PMID 23704815, 23118797, 21512227, 23146695, 24009828, 20615570
- KDR (kinase insert domain receptor): PMID 20184502, 22237831, 21849149, 21849149, 24637190
- KRT19 (keratin 19): PMID 20367252, 20367252, 23952741, 21388516, 24923531
- LDHA (lactate dehydrogenase A): PMID 22035196, 23985451, 23961190, 21395487, 20865324, 21514806
- LEP (leptin): PMID 20509998, 20967828, 21854183, 20564215, 21846328, 21607623
- MAPK3 (mitogen-activated protein kinase 3): PMID 21963555, 20660699, 21945831, 19880967, 23839903, 21628093
- MMP1 (matrix metallopeptidase 1): PMID 20395449, 20564215, 22791160, 23807535, 23807535, 24748190
- MMP13 (matrix metallopeptidase 13): PMID 22019896, 21986891, 21986891, 21669170, 23944037, 23007134
- MMP2 (matrix metallopeptidase 2): PMID 21678408, 23857550, 22792126, 21935455, 20035854, 22019896
- MMP9 (matrix metallopeptidase 9): PMID 21350310, 23183782, 22793053, 22793053, 21898476, 21499440
- MMRN1 (multimerin 1): PMID 20004152, 21846328, 20562900, 22574562, 23635022
- MPO (myeloperoxidase): PMID 22035196, 22213368, 23295981, 20219667, 23475548, 24329505
- MXD3 (MAX dimerization protein 3): PMID 21103786, 21388516, 23934318, 23840118, 20562900, 22978413
- NFKB2 (nuclear factor kappa B subunit 2): PMID 22192799, 24246655, 20026116, 22293346, 20058312, 22053378
- NSG1 (neuronal vesicle trafficking associated 1): PMID 20967828, 20450621, 21278145, 22948180, 20361309
- OPTN (optineurin): PMID 24314294, 22750464, 21995947, 23117583, 22114325, 24657401
- PCNA (proliferating cell nuclear antigen): PMID 22850680, 21319192, 21319192, 19956991, 21076985, 20533597
- PHETA1 (PH domain containing endocytic trafficking adaptor 1): PMID 20709091, 21846328, 24657401, 24657401, 24657401
- POLD4 (DNA polymerase delta 4, accessory subunit): PMID 24134609, 24009828, 21790536, 23046570, 20723595
- PPARG (peroxisome proliferator activated receptor gamma): PMID 21801303, 20709803, 22371273, 20162732, 24779927, 24923531
- PTPRC (protein tyrosine phosphatase receptor type C): PMID 21703982, 23293712, 24999489, 20646773, 20849360, 23649249
- RASGRF1 (Ras protein specific guanine nucleotide releasing factor 1): PMID 23527275, 24239106, 22399249, 21076985, 21830426, 25063067
- REXO1L1P (REXO1 like 1, pseudogene): PMID 20488852, 23554813, 25002023, 20490519, 21508074, 23194532
- RNASEH2A (ribonuclease H2 subunit A): PMID 20056141, 24009828, 23046570, 20589743, 20093790, 24196965
- ROCK1 (Rho associated coiled-coil containing protein kinase 1): PMID 21194182, 24104560, 20162732, 21826695, 22610782, 23798564
- ROS1 (ROS proto-oncogene 1, receptor tyrosine kinase): PMID 21618676, 20737246, 20732376, 23117583, 24667392, 23999088
- SLC17A5 (solute carrier family 17 member 5): PMID 23200021, 23284204, 21677336, 20635693, 23127651, 21596107
- SLC26A1 (solute carrier family 26 member 1): PMID 21508074, 21372387, 24975872, 22909101, 24684352, 22207570
- SLC7A1 (solute carrier family 7 member 1): PMID 20657487, 23410011, 23528870, 22978362, 23519246, 24388909
- SMAD2 (SMAD family member 2): PMID 21103786, 22338217, 23850082, 19913322, 20562900, 22363627
- SMAD9 (SMAD family member 9): PMID 20625373, 23207231, 23934318, 22338217, 22363627, 22978413
- SOD1 (superoxide dismutase 1): PMID 21677336, 21190910, 21761738, 20645794, 20561925, 20141739
- STAT3 (signal transducer and activator of transcription 3): PMID 20211986, 20196117, 20196117, 21684247, 20015528, 21711826
- TAOK1 (TAO kinase 1): PMID 21681437, 23207450, 23494565, 23174480, 23894334
- TLR4 (toll like receptor 4): PMID 21995947, 21995947, 24657401, 24657401, 24970745, 23080298
- TNF (tumor necrosis factor): PMID 20211986, 20448144, 20448144, 23639813, 23639813, 23236766
- TP53 (tumor protein p53): PMID 19844192, 20930465, 20577801, 23069657, 23069657, 20203062
- TRAPPC9 (trafficking protein particle complex subunit 9): PMID 21078521, 22932188, 24999489, 21140473, 24646716, 20636883
- VEGFA (vascular endothelial growth factor A): PMID 22735033, 20106566, 21830426, 21433043, 20015528, 24220607
- VIM (vimentin): PMID 23724169, 21520179, 22750464, 23918872, 23145208, 20052656

Compound: CARBON TETRACHLORIDE
